Gene set: TG(18:4(6Z,9Z,12Z,15Z)/22:5(4Z,7Z,10Z,13Z,16Z)/18:4(6Z,9Z,12Z,15Z))
Species: Homo sapiens
Database: Harmonizome dataset HMDB Metabolites of Enzymes
Link: http://www.hmdb.ca/metabolites/HMDB55489
Set type: metabolite
Association: protein-metabolite associations by manual literature curation
Measurement: association by literature curation

Genes (34):
APOA1, APOA4, APOA5, APOB, APOC3, APOE, CD36, CEL, CES1, CETP, CPT1A, CPT1B, CPT2, DGAT1, DGAT2, LIPA, LIPC, LIPE, LIPF, LIPG, LPL, MGLL, MOGAT1, MOGAT2, MOGAT3,
MTTP, P4HB, PLB1, PNLIP, PNLIPRP1, PNLIPRP2, PNPLA3, PNPLA4, SLC27A1
